GO term: methylation
Species: Nakaseomyces glabratus CBS 138
Database: Gene Ontology annotations
Description: The process in which a methyl group is covalently attached to a molecule.
Identifier: GO:0032259
Parent terms: is a metabolic process
Child terms with annotated genes: macromolecule methylation (17)
Aspect: biological process
Evidence codes: IEA electronic annotation

Genes annotated directly: acts upstream of or within, IEA (8):
- CAGL0B00484g
- CAGL0B01485g
- CAGL0E01925g
- CAGL0F03201g
- CAGL0H08954g
- CAGL0H10252g
- CAGL0J09988g
- MTQ2 (S-adenosylmethionine-dependent methyltransferase)

Further genes annotated to more specific terms (14):
CAGL0B00220g CAGL0B01881g CAGL0C00517g CAGL0C01441g CAGL0E00363g CAGL0E00979g CAGL0E04070g CAGL0H02431g CAGL0I07667g CAGL0I09240g CAGL0I10989g CAGL0J10032g CAGL0K01991g CAGL0M06941g
